Organism: Homo sapiens
Source: Harmonizome dataset TISSUES Text-mining Tissue Protein Expression Evidence Scores
Set type: tissue
Association: protein-tissue associations from automated text-mining of biomedical literature
Measurement: association by text-mining

Genes (71):
MYO19 PHOX2A MYO10 TNNT1 HDAC10 DPYSL2 KIDINS220 MC3R B4GALNT2 SLC7A6 SENP1 TH MAP1B RCOR1 VAMP1 COA8 RAB1A ROBO2 SLC1A1 VAMP3 APBB1 DBH ROBO1 VAMP2 VAPA
REST SCN3A HEXB DNAJB1 CDKN1B BANF1 BMP2 PPP1R1B NTF3 CNP ASS1 SCN8A ADO INA HEXA NEFM IARS1 APP NEFH TRPA1 EPB41 RDX TRPC3 STX1A CREBBP
TRPC6 GNAS SLC18A3 MSN LDHA MECP2 ATP11A AKT1 CREB1 SLC18A2 CAMK2G BACE1 PLEK CDK5 GAP43 GFAP PNMT EZR GSK3B PTPA SMAD4

Gene list: cns cell line
